Achromatopsia
Homo sapiens, Orphanet rare diseases and associated genes

A rare autosomal recessive retinal disorder characterized by color blindness, nystagmus, photophobia, and severely reduced visual acuity due to the absence or impairment of cone function.

Identifier: ORPHA:49382
Parent terms: is a Color-vision disease; is a Rare isolated non-progressive generalized retinal disorder

Associated genes (7):
- ATF6 (activating transcription factor 6): disease-causing germline mutation(s) (loss of function), PMID:26029869 PMID:26063662
- CNGA3 (cyclic nucleotide gated channel subunit alpha 3): disease-causing germline mutation(s)
- CNGB3 (cyclic nucleotide gated channel subunit beta 3): disease-causing germline mutation(s)
- GNAT2 (G protein subunit alpha transducin 2): disease-causing germline mutation(s), PMID:12077706
- PDE6C (phosphodiesterase 6C): disease-causing germline mutation(s), PMID:19615668
- PDE6H (phosphodiesterase 6H): disease-causing germline mutation(s)
- RPGR (retinitis pigmentosa GTPase regulator): candidate gene tested, (not yet assessed)
